# cellular response to temperature stimulus

Organism: Schizosaccharomyces pombe
Source: Gene Ontology annotations
Aspect: biological process
Evidence codes: IMP mutant phenotype

Any process that results in a change in state or activity of a cell (in terms of movement, secretion, enzyme production, gene expression, etc.) as a result of a temperature stimulus.

Genes annotated directly (1):
- dri1 (RNA-binding protein involved in heterochromatin assembly Dri1): involved in, IMP PMID:33946513

Identifier: GO:0071502
Synonyms: cellular response to thermal stimulus
Parent terms: is a response to temperature stimulus
